GO term: branched-chain amino acid transmembrane transporter activity
Species: Rattus norvegicus
Database: Gene Ontology annotations
Description: Enables the transfer of branched-chain amino acids from one side of a membrane to the other. Branched-chain amino acids are amino acids with a branched carbon skeleton without rings.
Identifier: GO:0015658
Synonyms: branched-chain aliphatic amino acid transmembrane transporter activity; branched-chain aliphatic amino acid transporter activity
Parent terms: is a carboxylic acid transmembrane transporter activity
Child terms with annotated genes: L-valine transmembrane transporter activity (1); L-isoleucine transmembrane transporter activity (2); L-leucine transmembrane transporter activity (8); branched-chain amino acid:sodium symporter activity (2)
Aspect: molecular function
Evidence codes: IEA electronic annotation; ISO sequence orthology

Genes annotated directly (1):
- Slc25a44 (solute carrier family 25, member 44): enables, IEA; ISO

Further genes annotated to more specific terms (9):
- Slc38a9 (solute carrier family 38, member 9)
- Slc3a2 (solute carrier family 3 member 2)
- Slc43a1 (solute carrier family 43 member 1)
- Slc43a2 (solute carrier family 43 member 2)
- Slc6a14 (solute carrier family 6 member 14)
- Slc6a15 (solute carrier family 6 member 15)
- Slc7a4 (solute carrier family 7, member 4)
- Slc7a5 (solute carrier family 7 member 5)
- Slc7a8 (solute carrier family 7 member 8)
